# negative regulation of defense response to bacterium (GO:1900425)

Organism: Homo sapiens
Source: miEAA, GO Annotations mature

microRNAs (1):
- hsa-miR-181b-5p
